# protein import into mitochondrial matrix (GO:0030150)

Organism: Danio rerio
Source: FishEnrichr library GO Biological Process 2018
Set type: genes annotated to a Gene Ontology biological process

Genes (17):
- grpel2 (GrpE like 2, mitochondrial)
- timm44 (translocase of inner mitochondrial membrane 44 homolog (yeast))
- timm50 (translocase of inner mitochondrial membrane 50 homolog (S. cerevisiae))
- pam16 (presequence translocase associated motor 16)
- dnajc15 (DnaJ heat shock protein family (Hsp40) member C15)
- timm23b (translocase of inner mitochondrial membrane 23 homolog b (yeast))
- dnlz (DNL-type zinc finger)
- si:dkey-118j18
- timm23a (translocase of inner mitochondrial membrane 23 homolog a (yeast))
- tomm20b (translocase of outer mitochondrial membrane 20b)
- dnajc19 (DnaJ heat shock protein family (Hsp40) member C19)
- grpel1 (GrpE like 1, mitochondrial)
- tomm40 (translocase of outer mitochondrial membrane 40 homolog (yeast))
- timm17a (translocase of inner mitochondrial membrane 17 homolog A (yeast))
- romo1 (reactive oxygen species modulator 1)
- tomm40l (translocase of outer mitochondrial membrane 40 homolog, like)
- timm17b (translocase of inner mitochondrial membrane 17 homolog B (yeast))
